Organism: Homo sapiens
Source: ChEA3 tissue library, upper GI
Content: genes co-expressed with the factor in samples of this tissue

Co-expressed genes (300):
PAX7, SUMF2, RP11-146E13.5, COL17A1, KRT74, TSSK6, TEX19, SSTR5, BTBD16, SLC7A5, VAX2, EGFR, RP11-262H14.5, HMX1, SCD, ITGA6, DUSP5P1, GJA3, NEK2P4, HOXD11, GEMIN8P4, ULBP3, ALG1L6P, CDC25B, OR7C2,
RP11-989E6.13, H2BW1, HOXD13, SLC9A3P2, RP5-961K14.1, RP11-5P18.10, SLC25A5P5, SLC3A2, C1QL4, PADI3, CCDC187, ABHD17AP4, HOXC10, POTEF, RP4-734P14.4, WNT3A, TRIB3, RP3-323B6.1, HNRNPA1P26, TLX1, KRT9, RPL8, B4GALT5, TIGD3, ISG15,
ZNF572, WARS1, IFNL1, YWHAZP2, FAM53A, AC018641.7, PSAT1, YWHAZ, CDH3, TAS2R38, ALX4, DEFB126, XRCC6P2, HOXD12, LHX3, ATP1A1, PRNP, FOXM1, AL021546.6, YWHAZP4, HNRNPA3P10, SETP14, TP63, KCNJ5-AS1, HOXC13,
MTX1LP, ASS1, TMED10P2, OR9K1P, ANXA2P1, IQCJ-SCHIP1, LAMA5, SCDP1, SAPCD2, CTC-308K20.3, KCNH4, VN1R20P, RPL7AP58, AJUBA, HNRNPA3P12, EIF5AP4, RP11-603B24.2, SAR1AP1, WNT10A, AHCY, SHMT2, LY6E, AARS1, YWHAG, PSME2P2,
EN1, MTSS2, RP11-500M8.7, IRX2-DT, PDIA3, YBX1P2, SNRPFP1, ST13P4, FIBCD1, RP11-274B21.4, MARS1, SSU72L5, ESPNL, PABPC1, DDX60, PLK1, KRT5, ITGB4, RCC2, RP11-540B6.2, PSPH, SSU72L2, RP11-61N20.3, OASL, TSSK5P,
POLD2P1, GARS1, CTD-2033A16.2, MMP14, XPOT, GTF2IP5, CCT5, RP11-630I5.1, WNT7B, PKM, LMNB1, KRT8P14, RP11-676M6.1, PSPHP1, EIF4H, TVP23C-CDRT4, MYOF, INHA, CRYBB2, ELF4, EEF1A1P16, HOXC9, KLK14, VAV2, EEF1A1P34,
ARTN, POM121, RP11-434D2.11, FAM201B, GOT2, UGT1A3, ADGRG1, GAPDHP65, RP11-244F12.1, MCM7, NUP210, BNC1, XRCC6P5, SRP9P1, XRCC6, IRAK1, MYBL2, OAS3, TBL1Y, ANXA8, RP4-641G12.4, RANGAP1, RPSAP76, RPL4P1, NECAB2,
PDLIM1P1, EIF5A, SNX5P1, PKDREJ, RPL7A, RPL13P, CSE1L, CHCHD2, PRPS1P2, HDGF, CCT6A, NONO, EIF4A1P7, HSPE1-MOB4, GAPDH, PPIAP9, RANP1, RP11-343C2.11, SLC7A8, VSTM5, GAPDHP38, RP11-293I14.2, RP11-216L13.17, ATOH7, GPC1,
KRT8P13, AC078899.1, VOPP1, ALPG, ACTG1P11, ACTG1P2, FASN, RP11-815J4.7, RP11-493L12.6, CAPN1, VSX2, GAPDHP58, RPN2, PFN1, HK2P1, GLUD1, AC005336.4, SLC25A5, PCK2, OXCT2, HNRNPA1P59, STK24P1, RP11-834C11.12, WNT8B, HMGA1P8,
YBX1, HSPD1P5, AC090945.1, FERMT1, KRT8P48, RP13-254B10.1, LGALS3BP, HSPE1P3, RP11-565P22.6, RPS2P5, LMNA, G6PD, LAMB3, DHX9P1, RP11-108O10.8, UBQLN4P1, AGRN, HNRNPK, RP11-390G14.1, PDLIM1, KRT8P18, NUP188, PPP1R26, FBXW11P1, BNIP3P11,
SLC1A5, IARS1, GABRD, TPD52L2, SH2D2A, HTR6, ADAR, ANKRD63, ACTL8, ST13P3, HNRNPKP1, EIF4A1P10, UGT1A6, COL6A4P1, NCAPD2, ATXN2L, RP11-216L13.21, ST6GALNAC2, RPL9P29, HNRNPA1P8, CCT5P2, ZNF488, TPX2, TP53TG5, RP11-700P18.1,
TPI1P2, FSCN1, ARF3, RP11-571M6.15, NSUN2, NRG1, UCN2, KRT8P7, OR2AG2, SLC25A6P5, FZD6, SCRN1, MMP1, CEP55, EIF3B, PGK1P2, PXN, NUTM2F, CTD-3074O7.11, ASS1P11, RP11-382M14.1, LPCAT1, POTEKP, HNRNPA3P1, CS

Transcription factor: EMX1 (empty spiracles homeobox 1)
